Set: JHH7
Species: Homo sapiens
Database: Harmonizome dataset DepMap CRISPR Gene Dependency
Description: cell line derived from liver (Cancer Cell Line Encyclopedia)
Link: https://depmap.org/portal/cell_line/ACH-000848
Set type: cell line
Association: gene-cell line associations by sensitivity of cell line to gene knockdown
Measurement: relative cell proliferation

Genes (425):
DNAJC25 NR5A2 KLB TMEM181 DOK5 SPA17 IFNW1 CALR UGGT1 AKAP6 ODAD1 GTPBP3 TMPRSS2 SLCO5A1 NADK2 PLA2G2D CGB7 GPR151 PFKM FGFR4 HBM CCDC8 UNC5C IGF2 ATP6V1E2
ZNF500 C20orf96 SIRT5 WRAP73 SLC5A7 CCDC7 NDRG4 DNAJC21 GNAO1 COX16 SLFN13 COL2A1 EMILIN1 IGSF8 FIGN FRS2 CENPV TM6SF1 KRT40 HNF4A CBY2 TK1 GSX1 UCK2 MTX1
GAS2 ACKR4 WFDC6 SPRYD3 EIF2D NANOGNB KRT18 REV1 TBCCD1 SPEN MANEAL PLAG1 SST NAV1 PRLH GPR25 KIF13A SRD5A3 MALSU1 MTO1 OR2T4 DIS3L CRISPLD1 FAM117A TRMT13
SNX21 IL17REL CHP2 CEP170 NIPA2 NPC1 MAS1 FABP4 CFAP276 NUBPL GRK5 ZNF28 TCF7L2 PRKD2 LOC105375355 DUSP7 FLT3 CEBPA CRACD OR1A2 USP20 OR10G3 ATP8B4 SLFN12L OR10H3
NDUFAF6 ZCCHC7 DNAAF5 EPHA10 DAB1 MICA AXIN2 SMIM17 KLK12 SLC10A3 SPATA31F1 FBN2 GCHFR ASCL4 ST8SIA1 GANAB LMNB1 SP9 NECTIN3 PHF2 MPHOSPH6 CYP4F12 NTN3 PMP2 ZIK1
SSC4D RC3H1 STARD13 DUSP8 INIP NME6 NYAP1 PRAMEF2 LCE4A SYT9 SERPINA4 GPR78 JMJD8 RTN4R ACP2 B9D2 FOXRED1 THAP12 ORMDL2 NEK11 HBE1 MTIF3 POLR1D HSDL1 POMK
PRR7 COL1A1 ATP6V0E1 MTERF3 GTPBP8 NOTUM SAFB DDI1 FAM216A TNFRSF1B DPY19L2 BEND5 TFG PTCHD4 WDR81 HLA-DQB2 SMPX TXNDC15 C20orf141 ZFP1 TBX10 KIAA1958 WBP2 MAPRE1 DIXDC1
STEEP1 DNTT SH2D2A NFU1 ARHGEF3 ETFB ANKRD52 FMNL2 DYDC1 CABP1 OSER1 MTFMT PSMB9 OR10H2 TNFSF12 MED13L PLCG1 RHAG TAF4 STOML3 CRHBP BAG5 KRT6C HES4 OR8D1
UQCC1 TULP2 BCAT2 SLC37A2 COX18 PTCH1 LMTK2 GOLT1A OR6T1 TMEM138 ABHD4 MAPK14 UCN3 H1-8 TAB1 SLC17A9 MARCHF3 HORMAD1 GSC SPINK2 NDUFAF7 ZNF236 MIXL1 MAP4K4 GALR2
HK2 SLC15A3 PTH2 DIO1 PCMT1 AMER2 LDLRAD2 DPH6 LINGO2 MYCN GALNT13 GLYCTK C1orf74 HCST NUCB1 RAB43 SKIC3 ATP5MJ KCTD8 SPATA13 CFAP410 DNAJC19 TUSC3 KRTAP24-1 DIRAS2
NDUFS7 TTC5 EPOR MRPL52 OR2W1 APH1B OR5P3 UCP3 RHEX TP53TG5 MAP1LC3B2 NHERF2 TIMMDC1 EFS NUAK2 DMAC1 CABP4 AOPEP HNF1A RBFOX2 ANTXR1 SORCS3 NARS2 OR5AC2 ASPM
PCDHGC3 UAP1 CMTR2 RHBDL2 SLC9A9 KIF15 CEP135 SSH2 TOMM70 TBC1D10B NDUFB5 CTNNB1 CATSPERQ CSNK1G2 ZKSCAN5 CARS2 ABCA10 KRT6A GP9 CLEC14A TMEM139 ARL10 CD84 MAPT PSMB10
UPF3B POLG2 AASDHPPT FOXO3 PSMB11 THRAP3 BTBD9 SLIRP KCTD20 ESRRA PCDH12 SNURF NEURL1B MATR3 TACO1 THAP7 PCCB MVP GLB1L SLC16A11 WHAMM FBP1 PRKCA SULT1A2 CEP152
USH2A CCDC74B KDM1A SLC5A4 IGF1R TRIT1 PMVK SIX5 ATP2B1 OLIG1 PYURF AVPR1B AREL1 CADM4 SCO1 PPME1 SBSN MYEOV YME1L1 DCSTAMP CCDC124 SLC45A4 ANKRD34B TEX12 RUNX2
FBXO17 F3 GFRAL PTRHD1 CS USP6 TACSTD2 HEATR3 SECTM1 DARS2 GREM2 GOLGA8N FBXL4 CEBPB BCHE DMXL2 GPR137C LDHA MICU3 NDUFA1 SLC25A2 LPCAT2 TFB1M DCTN1 PXDN
GATB TOM1L2 C22orf31 DDX19A STT3A BLNK RBM33 GTF3C6 GALNT18 FAM171A2 HOXC9 MXRA7 HPS1 OR5AS1 CLCF1 MRPS17 FGF11 ARRB2 FYB2 SLC25A51 TUBA1A MYL10 SLC12A4 REV3L WTIP
CACNA1D NDUFA10 FIS1 OR10K2 HNRNPA3 PET117 ISCA1 ARPC2 OR5AU1 RTRAF MMP15 TRAF3IP2 C10orf105 BTBD17 NMUR1 POLG LGALS9B OR8A1 MRRF MYO3B OR51B6 POU5F1 CCDC122 PRKRIP1 CD1E
